# LIPA

Organism: Homo sapiens
Source: Harmonizome dataset Pathway Commons Protein-Protein Interactions
Set type: interacting protein
Association: protein-protein associations from low-throughput or high-throughput protein-protein interaction data
Measurement: association by data aggregation

lipase A, lysosomal acid, cholesterol esterase. This gene encodes lipase A, the lysosomal acid lipase (also known as cholesterol ester hydrolase). This enzyme functions in the lysosome to catalyze the hydrolysis of cholesteryl esters and triglycerides. Mutations in this gene can result in Wolman disease and cholesteryl ester storage disease. Alternatively spliced transcript variants have been found for this gene. [provided by RefSeq, Jan 2014] (NCBI Entrez Gene Database, 3988)

Genes (6):
ELAVL1, HNF1A, MYC, NRF1, TAF1, UBC

Link: http://www.ncbi.nlm.nih.gov/gene/3988
